# pcna complex

Organism: Homo sapiens
Source: Harmonizome dataset GO Cellular Component Annotations 2015
Set type: cellular component

A protein complex composed of three identical PCNA monomers, each comprising two similar domains, which are joined in a head-to-tail arrangement to form a homotrimer. Forms a ring-like structure in solution, with a central hole sufficiently large to accommodate the double helix of DNA. Originally characterized as a DNA sliding clamp for replicative DNA polymerases and as an essential component of the replisome, and has also been shown to be involved in other processes including Okazaki fragment processing, DNA repair, translesion DNA synthesis, DNA methylation, chromatin remodeling and cell cycle regulation. (Gene Ontology, GO_0043626)

Genes (1):
PCNA

Link: http://amigo.geneontology.org/amigo/term/GO:0043626
